# HT-55

Organism: Homo sapiens
Source: Harmonizome dataset Klijn et al., Nat. Biotechnol., 2015 Cell Line Gene Expression Profiles
Set type: cell line
Association: gene-cell line associations by differential expression of gene across cell lines
Measurement: gene expression by RNA-seq

High expression (822):
NORAD, PDK3, CTSZ, PCCA, STX16-NPEPL1, PRELID3B, NELFCD, MINK1, CERS6, NPEPL1, MIR2110, ROCK2, RAB22A, SLMO2-ATP5E, STX16, SGK2, VAPB, ACSS2, PRKAR2A, PRDX5, GGACT, NCOA6, CD46, FAT1, GCC2,
LAMA2, EPB41L4B, AXIN1, SATB2, GPR35, CCDC186, SH3BGRL2, CMTM6, PTPN3, AIFM3, CAB39L, ATP5F1E, CFAP61, CPNE1, ENGASE, GSS, SLC67A2, PANK1, ATP9A, TRPC4AP, CXorf38, MYH7B, NODAL, GGH, NOTCH1,
TRAF5, SUCLA2, PAQR8, HOXA-AS3, PRSS36, RNF43, SLC7A8, ACOX2, EPB41L2, TJP2, ACAA2, ABR, KLC4, TPSG1, AXIN2, CC2D1A, CKMT2, AAR2, TSC22D1, SLC12A2, GPSM2, SLC26A6, MGAT4B, MIR1229, PLAGL2,
CTDSPL, LINC01134, STT3B, ARHGAP32, PEPD, SLC52A2, LBR, NFS1, NUDT15, SORL1, LY75-CD302, NFE2L3, KIF16B, AMACR, LRRC75A, RHOU, MGAT5, L3MBTL3, VIL1, SLC2A8, LOC399900, ABHD6, GSDMA, NAA30, EXPH5,
POR, FBXL6, SCD, C1QTNF3-AMACR, GUCY2C, ACVR2B-AS1, ABCC6, SYAP1, SERINC5, GLCE, ACY1, ENTPD5, CGREF1, PLB1, NOX1, ADCY3, SHROOM1, NKD1, ABHD14A-ACY1, CHMP4B, GNAS, FAM169A, SLC16A1, SNTB1, ANO9,
CLCN2, ZDHHC20, REPIN1, WFS1, CEL, SH3D19, GTF2IRD1, VKORC1L1, TFCP2L1, IL15, KCNQ1, HSPA12A, BMP4, IL17RD, ZZEF1, GPR155, CRYL1, CAPN15, EEPD1, OXR1, VDR, SERPINI1, ZDHHC23, SLC1A5, CYP51A1-AS1,
FUT4, PDSS2, LOC113230, MACROD1, TCF7, SYT7, TXNIP, GHITM, DNAH1, ZNF703, ZBTB7A, AKIRIN2, POFUT1, HOXB9, FCGRT, MLLT6, TPRN, ACAA1, TNFRSF1B, SMG7, TLCD2, SPATA13, KDM7A, EFNA3, CFAP157,
PAN3-AS1, NIPAL2, PALD1, SLC67A1, PGAP6, MIR1825, FGFRL1, FAM120A, AGPAT2, MANSC1, DENND1A, HSD17B4, MPIG6B, TGOLN2, TTC16, GLOD4, KDM5C, TMEM62, CCNI2, ZCCHC14, OSBP, YAP1, IL17D, EPHB3, ACTL10,
MCTP1, SMPDL3A, ADD3-AS1, RORA, VSIG10, SLC3A1, CSTF1, ADGRF3, BIRC6, PODNL1, TSPAN6, LINC00933, LOC730081, TUBB1, PIWIL4, PPP1R26-AS1, MAP7, NOTUM, PARD3B, ALDH2, PUM2, KDM7A-DT, NKD2, IPMK, ZDHHC3,
RABL2B, TM9SF3, AVL9, ACSL5, LINC03040, ACOX1, EFNA4, PHF2, GLB1, C9orf152, ATG2A, SUSD1, SLC6A6, SCAND1, CLIP2, LNX2, GLB1L2, ANKRD19P, PHF20, ABHD17C, FURIN, BCL2L15, SLC39A5, APEH, CNNM4,
MYO15B, CCDC175, MVB12B, FLVCR1, PTPN4, FAM117B, TMEM63A, NHLRC3, TMEM45B, NOSTRIN, CYP3A5, TRABD2A, DNASE1, PTCH1, GOLIM4, LGALS4, SESN3, SNORC, SHF, RAET1E-AS1, PIK3C2B, LOC100507346, NAPEPLD, CHDH, SLC2A1,
MAP3K5, FUBP3, SC5D, ARHGEF10L, CDHR5, DOCK6, PTBP3, EFCAB14, EIF4EBP2, SPNS2, NEBL, USP7, KIF1C, PTPRB, STX3, ZNF341, HKDC1, DIAPH2, LARGE2, PUDP, MAN1A1, CYP51A1, SPIRE2, CHRNE, YIPF4,
TST, ZNF69, ATP2C2, PERP, NR1H3, DGAT2, MYO1D, ARSD, CMTM4, EPB41L1, HDAC4, KHK, LOC389831, LOC100506257, IL17RE, GALK2, LOC100506860, VPS51, GDPD3, ARRB1, SPTBN1, SAPCD2, HSD11B2, UBR3, MYCL,
USP9X, FTH1, RNF6, CAT, TIRAP, ACVR1B, HDHD3, UQCRC1, ZNRD2-DT, PRR5L, ARRDC4, DHRS12, CATSPERQ, SELENOI, DMTN, LOC100505666, OSBPL5, GALNT12, GLYR1, PMEPA1, LMF1, NEO1, SCAP, TGFBRAP1, CYB5B,
MT-CO1, C20orf144, DLL4, PM20D2, LOC730183, LRCH1, PPM1H, ATP1A1, AKAP1, LOC100131373, KCNQ1OT1, MST1R, SUCLG2, FITM2, NOXA1, GIGYF2, CPT1A, MUC12, THRA, DNAH3, SFT2D3, ADD3, HYAL3, ZDHHC9, C10orf143,
LRRC57, AGMAT, CLYBL, ZNF800, MTFMT, H1-0, HOXA5, CAMSAP3, SMAGP, HYCC2, CEMIP, USPL1, TBC1D4, GALNT6, ERGIC3, GPR157, SLC5A6, HMGCR, MAGI3, GLYCTK, STX17-AS1, IQANK1, HPDL, GMCL1, SLC67A1-AS,
RBM39, CRYBG2, OSBPL7, SIK2, TNIK, NBEAL2, CDK8, UBA6, DGAT1, MAPRE1, CYFIP1, PLLP, PCSK6, GRK2, CDHR2, CYP3A7, METTL16, CASP6, RAB40B, BBS2, RTF2, RASGRF2, CDC14B, IGF2R, PIGU,
SORBS1, WASHC3, ALDH8A1, BKGD, TRIM2, ESRRA, TTC19, TSGA10, CTNNB1, TNS4, POU2F1, DHCR7, HNF1A, EPCAM, ETS2, CAPN5, ABCA2, MIR4701, PMS2P9, INO80, UQCC5, RALY, NEURL1B, SLC9A3, ABLIM2,
PPP4R3B, CYP2S1, KLHL31, IFT52, IMPDH1, SPPL2B, LPCAT2, SLC2A1-DT, GRTP1, ZNF592, MTRES1, TM9SF4, ADCY6, PAN3, FNBP1L, MAPK3, CANT1, TXLNG, UQCC1, RNF44, MAPRE3, MLEC, ACOT11, CDKN1C, ANKS6,
RAB40C, FTX, LMBR1, MSI2, SLC35A3, LOC728975, GSTK1, MUC3B, INO80D, DUSP16, RHBDF1, CD160, API5, SP6, EPHB2, PI4K2B, TMT1B, HSD17B12, IFRD2, EFCAB14-AS1, LRP5, MIR4641, RAD54L2, GK5, EBPL,
EFL1, AACS, RBM47, SGPP2, ABHD2, TLDC2, ACSM3, C1orf226, MCCC2, CIDEC, LMBRD1, SNX30, PCSK7, ST14, LOC100506235, RAB6A, DDX3X, YWHAH-AS1, LMO7, OAF, DDC, SPAG1, MADD, MCRIP2, NDFIP1,
ARFIP1, ABCD3, FAAH, ZFP64, APOBR, ACTR1B, SIRT6, ETFA, SACK1E, DGKQ, GPX2, BRI3BP, ZNRF3, OAS1, HECA, SYBU, DTX2P1-UPK3BP1-PMS2P11, SMIM3, FHIP1B, CTDSP1, ORAI3, LAD1, CEACAM1, GDPD5, LNPEP,
SLC10A5, DCUN1D3, EIF3J-DT, CARNMT1, PLEKHB2, LOC100507033, PPFIBP2, B4GALNT3, STARD4, DNPEP, TMEM87A, ADAP1, TMED6, SLC16A13, TKFC, LSS, LMTK2, ZNF823, RRN3, SLC25A25-AS1, TFRC, SNRNP200, SORD, SLC12A2-DT, CGN,
ADGRG1, FAR2, MUC20, TMEM86A, DLEC1, PARP4, XPO4, PTPN23, FRK, MUC3A, WASL, FMN1, MON1A, RNF224, PDZD8, ALDH18A1, TMEM139, RABL2A, LINC00482, CCDC120, VIPR1, RSPH3, FAM151A, TMEM250, SUGT1P3,
LPAR5, LOC100506606, RAP1GAP2, DGKD, ARHGAP18, FUT2, ARRDC1, MIR4469, LOC100129484, UNC50, AHCY, CTNND1, DUSP18, CRK, SULT1A1, DNTTIP1, ARHGEF16, TMX2-CTNND1, FSCN2, CLUH, ITPKA, ZDHHC11B, TMEM123, SCAMP2, GNAT2,
SEL1L3, PHOSPHO2, PHETA1, PATL1, TMEM41B, NFAT5, GAK, RTKN, GTPBP6, TMEM187, DOP1A, ARID3A, RC3H1, MKRN1, UBP1, AKAP11, DCAF1, SLC37A3, CYB5D2, PDHB, MSRB1, CEBPA, SLC37A4, ETV4, ZNF710,
RBM15B, MYORG, MISP, TTC38, ZFPM1, AMOT, ACTR3B, MSX1, HSDL2, MLXIPL, CALM1, STRBP, IDE, MARK2, SH3YL1, NR1D1, JPX, LOC645405, COMTD1, ADCK2, DNAH12, ZKSCAN1, ADORA2B, SNX25, ELMO3,
MYB, LACC1, KCNC4, C8G, ADCY4, NPTN, ANAPC1, MRPL57, TMPPE, STPG4, LFNG, MYH14, BTBD2, PRKAR1B, PDZK1, ATP1A1-AS1, SLC4A9, ADIRF-AS1, PPARA, ARFGEF1, UQCC4, CLCN3, LRP11, GPR153, DAPK2,
CYP20A1, GNAL, LCOR, LINC01003, DBI, GOLGA7B, MXD1, NCOR1, NGEF, PLS1, SLC30A1, OLMALINC, WFDC3, GALNT4, ABLIM1, ELOVL6, INIP, CYP4V2, SCML1, NCK2, FNIP1, MSMO1, ADIPOR2, AVEN, RNPEPL1,
PITPNA, EFNB1, TRIM4, HACL2, ARID5A, CRACR2B, AGAP1, EML4, SLC45A3, H2AX, TNRC18, SBF2, ERCC5, ADCK5, CLPB, NR6A1, FAM87B, MIR555, NOMO3, PDE12, SEMA4D, NAA80, TMEM87B, ARHGAP26, NOD1,
VPS54, GLTPD2, PKP3, STS, POC1B-GALNT4, CD164, CAMKMT, PCOTH, RAPGEFL1, NPC1L1, SPTBN5, FAM47E, FMO5, ARHGEF12, ARIH2OS, AIFM2, CEPT1, PLIN2, AAMP, ROMO1, RBFOX3, CLOCK, DISC1, ERCC6L2-AS1, FTCDNL1,
PRSS8, PEX7, KLF3-AS1, LNX1, PRDM12, C15orf62, UQCC3, ARID3C, LOC90784, PLEKHG6, STARD10, TLR9, HASPIN, CELF3, ARHGAP42, ENC1, CDC42BPA, ADIRF, ACTN4, PRPF8, SLC7A6, PABIR3, TYW1, ZFP36L2, RPUSD1,
TSPYL1, CALML4, TSNARE1, SLC35F5, LOC100288152, MMP11, FDFT1, EMP2, ADAM32, TFDP1, MARS2, FGD5, FUCA1, PLEKHJ1, TPRG1L, ZNF664-FAM101A, PCNX3, NHSL1, TTF2, BCKDHB, EIF6, UFL1

Low expression (754):
JUN LRRC40 DNAJB5 SAV1 FAM171A2 RAD51C ARFGAP3 GTF2H4 TAF11 KCNIP4 GIT2 GPANK1 TRIM39 TET1 TUBB PRKACB HECTD2 ZSCAN26 PPM1K ZC3H7B WDR91 SNRPC NEDD8-MDP1 RING1 CSNK2B
NEDD8 AURKC SKIC2 IFT25 NMT1 LOC646903 ZFAND3 DNAAF4 DNAL1 PFDN5 THOC5 PNPLA3 AGPAT1 UROD MORN2 NUDT3 GLT8D2 ZNF618 EGFL8 AMDHD2 SNHG32 POPDC2 CSGALNACT2 SEC14L1 TTC4
ATP10D DZANK1 CDC27 FKBPL TRIM27 POLR3F EID3 WDR19 PEF1 DNAAF9 SHOX2 C6orf62 MEIS2 PRR3 DNAJC8 SLC15A3 NFKBIL1 PFDN6 PIGK SEPT5-GP1BB ZCCHC17 ASPHD2 MEX3B PLEKHG4B DHX16
TMEM121 TMEM263 SLC25A17 LRRC46 GOSR2 MDH1B MARK3 DAXX CMTR1 PHF1 VPS52 PIP4K2A CD37 ACTR10 ATP6V1E1 SMIM13 S100PBP FLOT1 TMEM121B ZNF70 RABEP1 JADE1 RXRB HMGN3 ZFP30
CFAP206 CIDECP1 VIPAS39 EVL FZD2 IDH3B SCOC-AS1 VWA5A FTO-IT1 LOC100506844 DNAJC28 DRG1 TBC1D1 OXCT1 ZNF778 RNF215 NREP LSM2 PLEKHO1 LOC100507437 ATXN10 KLHL5 CHURC1 DNAJC6 EFNA5
SAMD15 DYNC2H1 MTNAP1 PTBP2 STMN1 DLEU2L EFTUD2 COL5A2 TYW3 RNF31 POLK SNORD4B MAP3K7CL ADSL NELFE ZNF584 TBC1D7 VAPA SNX24 ANXA2R CFAP36 CDC42 TCAF2 UBE2L6 EME1
CUTA RNF5 RUMY4 AAK1 NAA20 GCAT HESX1 RFESD SOAT1 SYNC SPACA9 ZNF546 SNAPC1 DRC9 BTF3L4 OSBPL6 ZNF329 ALDOA ZNF133 DBN1 UBA6-DT CCDC43 SLC23A2 TANC2 IGFLR1
ZSCAN12 PNMA1 VPS45 UBTF CEMP1 ADH5 SLC6A16 WFDC21P SSPN TMUB2 SPECC1L CLTCL1 LOC153684 CEP85L IQUB TMEM225B ENTPD1 RASSF4 PPP1R8 MDP1 SNRPB2 RPF1 MROH7-TTC4 NOL7 ZBTB22
ARMCX6 ZEB1-AS1 LINC00471 OSCP1 C1orf52 ABCF1 CEP170 MAGOH TAF9B GPS2 GMPR2 ZFP1 ATP6V1G2 MDFIC GCNT2 JKAMP RBX1 BBS12 NUCB2 PRRT1 PRKAR2B CTXN1 AGBL2 SNORA60 TEX9
ZNF226 ZNF286A AP5S1 TRIM62 SMIM12 HIF1A-AS2 DGCR11 TRIM6 BBS4 GAB3 ITGB3BP MOK ZNF543 TSPAN10 FERRY3 MUL1 ZSCAN9 CBX6 POLR1E DCTN2 PLCL2 LRRIQ3 TPST1 TBC1D19 CFAP58
NR3C1 KLF9 GRIK1 PITPNC1 CHURC1-FNTB STAT2 NSFL1C IKBIP ZKSCAN4 A1BG WDR46 TMEM170B PPP4R1 SCD5 P3H1 SMARCB1 HHAT PATZ1 CLBA1 ASCC2 MGAT5B ZNF132 COL11A2 ST3GAL3 LOC100129104
TSPAN4 NUDT2 TMCC2 KLHDC8B TYMS LOC400927 TMEM14B SSR1 UBLCP1 DUBR FERMT2 HNRNPC PCOLCE NCAPH2 SIX5 EID2B MAPK11 RGS20 MSTO1 SENP3 ZNF396 CYB5D1 HCG25 BAG6 PWP1
ZNF25 IRF9 DAPK1 BBOF1 SRP72 STOM NSF SNORD1A SLC4A1 TMEM237 FRA10AC1 PRPS1 ARL16 CCDC88A GPX8 SNORD54 ZNF561-AS1 TXLNA GNB1 SLC2A11 ESS2 SPEF1 ABRAXAS1 TIPRL PDXP
WNT9A BACH2 DNAI7 BRD2 ATP6V1G2-DDX39B TMEM230 RPL41 SRSF11 CNTLN RBBP4 YARS1 GLO1 NAP1L1 GLB1L XKR9 CHMP5 NRGN ZNF875 EEF1E1 COQ10A DPYD DDX39B ZNF264 CUTC CCHCR1
APOL3 ATXN7L3 EFHC1 CZIB YIPF1 PDGFC LMO4 KLHL21 MEIS1 MRPL40 EBF4 KCTD1 APPL1 ZNF561 KRT10-AS1 JOSD1 DHX57 CLTA GPCPD1 SPATS2 SNAPC2 RPS18 TM2D1 AGER SUB1
RUFY3 ROR1 NSL1 ODF2L SNORA44 PPIL1 HEXA TEX56P KPNA6 ENAH SRRD COL9A2 HACE1 NAT14 RIMKLB ZNF548 POLDIP3 ECI2 SRP19 MNAT1 NDC80 BCL2 C12orf60 LINC01140 YTHDF2
FANCG ANKRD40 LOC100507554 MAP4K4 NDRG3 MAPK12 ALG6 PDE6B ZDHHC17 HMGXB4 C6orf89 DCAF5 EIF4ENIF1 TTC5 RGS2 LOC100652897 CERS5 PAK1IP1 RIC1 FUT8 SSX2IP PLAAT4 TOB2P1 ARL4D HHIPL2
MSN PLRG1 ST3GAL5 ABCA5 SH3GLB1 FLYWCH2 ST3GAL1 CHD3 LIMD2 FAM229B VKORC1 LIX1L NPFF TEFM MIR616 TBL1X HIF1A TLCD5 SYNGAP1 CERS4 ASB14 COMMD2 ZNF512B SCUBE3 ZNF225
NAPB RNF122 PBX2 GREB1 CENPU DIP2C NGDN GNG5 ZNF10 ATP2B4 DCTN3 RANBP9 GABARAP TFIP11 CFAP210 CAPZB TBKBP1 TMEM234 ZBTB48 TFAP2A SLC7A2 CNPY4 TRIM22 TUBA1A KANSL1
SNORD83A ZNF527 EMC1 FEZ1 WHR1 SPDL1 ARL17A WARS1 CSNK2A1 ADAMTS6 SMCHD1 GDI1 PFN2 ZRANB1 KLHL22 APLP1 ENO2 NOP56 ADA APOL4 SPATC1L LOC100506548 MNS1 SAP30BP UFD1
STAT4 XRN2 ARMCX3-AS1 DYNC2LI1 TPBG DNAJC1 TBC1D10A YPEL1 KLC1 TVP23C NIN CFAP418 ZNF571-AS1 BPGM COPZ1 ENKUR FKBP1A TMEM256 SCPEP1 KDM4D ZAN SPARCL1 MAP4K5 KATNAL1 EFCAB13
BTN3A2 SLC39A7 TMEM107 SMU1 MAGOHB LRFN1 TMEM14C TAF13 TIGD7 PTPRA SCARF2 MED12L GLIPR1 BLTP3A CC2D2B LOC100294341 BABAM2 CDCA4 RASSF8 ASAP1 TAF12 NKX3-1 RP9 BBX LOC648987
USP46 CLIC4 CDRT4 PET117 KIAA0513 NAGK TXNDC15 KCTD15 ELOA-AS1 ZNF512 SEC24D MRPS18C ANKRD13C GPR75-ASB3 NKIRAS2 TCEANC2 WDPCP IFI16 UBE2G2 LY6G5B FXR2 TFPT TAS2R19 NBEA USP33
ASB3 FBXO7 CDK14 HIPK2 CMTM3 CDKAL1 SNORD139 HP1BP3 BBS9 TUBG2 MCRIP1 SS18 CSRNP2 RWDD2A RPL26 EXOSC9 UBE2V2 GGCX VARS2 EIF3L USP13 TAS2R14 KLHDC1 LOXL4 CIMIP2B
SYNGR1 TBCCD1 ENOSF1 VAT1 IFT81 PDE5A PTPRS SNORD18C STX8 EEF1E1-BLOC1S5 CKAP4 PXDC1 SCO2 MACO1 CD47 GNB4 CYB5R5 H4C3 PSMC3IP NF1 MORC2-AS1 FER KCNE2 ZNF821 HTR2B
DERL2 MSTO2P STRADA ANTXR1 METTL4 HVCN1 CCR10 ELOA RWDD3 C12orf43 ZNF571 PSMF1 PFKP SERBP1 FXR1 H3C2 SEC31A C5orf15 MRPS18B TTLL7 SMAD4 RPL37 DENND5B LOC100505716 CRKL
ROBO1 ZNF221 TMEM86B ZNF616 TLK2 CPLANE1 PPIL2 IFIT1 FER1L5 TBC1D22B BAG2 ZNG1E MATN2 USP14 SSBP2 ZNF346 SPATA1 KRR1 RAC3 P4HA1 ARSB TLE1 EHD2 ZNF271P DEGS1
TINF2 KIRREL2 RTCB LINC00339 ZCRB1 TRIM8 ARMCX3 SSR3 MCM5 ZNF304 ADAMTS7 NPHP1 MDGA1 PKIG CCT8 HDLBP MAP3K3 SEC61G C4A RHOQ DYRK3 GRHPR ZNF76 UTP6 BDH2
LRRC8C TSPYL2 PIAS3 ABI3BP CPSF4L ZNF567 ZNF45 CSNK1E RNASEK-C17orf49 PJA2 NFYA NTN1 EPB41L4A BTN2A2 DBF4B RAB2B HMGN3-AS1 SKIDA1 NUP153 SEPTIN6 LIG1 FYTTD1 ZNF428 PHF23 SLC25A30
PIAS2 NOCT LDB1 TRPV4 RPL11 AK8 BTN2A1 ZBTB17 JARID2 SNORD83B POLR2K FAM50A EFCAB7 IQCC SNRNP48 ZNF655 LRRC74BNL SENP7 HINT2 ELP2 SNX18 HEG1 ZNF827 TRNAU1AP MIS12
NEXN-AS1 NKAIN1 TPGS2 SNORD99
